GO term: 3'-UTR-mediated mRNA stabilization
Species: Mus musculus
Database: Gene Ontology annotations
Description: An mRNA stabilization process in which one or more RNA-binding proteins associate with the 3'-untranslated region (UTR) of an mRNA.
Identifier: GO:0070935
Synonyms: 3'-untranslated region-mediated mRNA stabilization
Parent terms: is a mRNA stabilization
Aspect: biological process
Evidence codes: IBA biological aspect of ancestor; IDA direct assay; IEA electronic annotation; ISO sequence orthology; ISS sequence or structural similarity

Genes annotated directly (18):
- Adarb2 (adenosine deaminase, RNA-specific, B2): involved in, ISS; IEA; ISO
- Angel2 (angel homolog 2): involved in, IEA; ISO
- Boll (boule homolog, RNA binding protein): involved in, IBA
- Dazl (deleted in azoospermia-like): involved in, IBA
- Elavl1 (ELAV like RNA binding protein 1): involved in, IDA PMID:27616329; ISS; IBA; IEA; 1 more
- Elavl4 (ELAV like RNA binding protein 4): involved in, ISS; IBA; IEA; ISO
- Hnrnpa0 (heterogeneous nuclear ribonucleoprotein A0): involved in, IDA PMID:12456657; IBA
- L1td1 (LINE-1 type transposase domain containing 1): involved in, IDA PMID:41298451
- Mapkapk2 (MAP kinase-activated protein kinase 2): involved in, ISS; IEA; ISO
- Mir466l (microRNA 466l): acts upstream of or within, IDA PMID:20410487
- Myd88 (myeloid differentiation primary response gene 88): involved in, IEA; ISO
- Nicol1 (NELL2 interacting cell ontogeny regulator 1): involved in, IDA PMID:38625739
- Rbm10 (RNA binding motif protein 10): acts upstream of or within, IDA PMID:19508861
- Rbm38 (RNA binding motif protein 38): involved in, ISO
- Rbm47 (RNA binding motif protein 47): involved in, IDA PMID:29844590; IEA; ISO
- Tardbp (TAR DNA binding protein): involved in, IEA; ISO
- Tirap (toll-interleukin 1 receptor (TIR) domain-containing adaptor protein): involved in, ISS; ISO
- Zfp36 (zinc finger protein 36): involved in, ISS; IEA; ISO
